GO term: thiolester hydrolase activity
Species: Macaca mulatta
Database: Gene Ontology annotations
Description: Catalysis of the reaction: RCO-SR' + H2O = RCOOH + HSR'. This reaction is the hydrolysis of a thiolester bond, an ester formed from a carboxylic acid and a thiol (i.e., RCO-SR'), such as that found in acetyl-coenzyme A.
Identifier: GO:0016790
Synonyms: thiolesterase activity
Parent terms: is a hydrolase activity, acting on ester bonds
Child terms with annotated genes: hydroxyacylglutathione hydrolase activity (3); palmitoyl-(protein) hydrolase activity (14); acyl-CoA hydrolase activity (24); fatty acyl-[ACP] hydrolase activity (4); S-formylglutathione hydrolase activity (1)
Aspect: molecular function
Evidence codes: IBA biological aspect of ancestor; IEA electronic annotation

Genes annotated directly (1):
- PNKD (PNKD metallo-beta-lactamase domain containing): enables, IBA

Genes annotated directly: enables, IEA (9):
ACOT11, ACOT12, ACOT2, ACOT6, ACOT7, BAAT, EGFL8, PPT2, PTPRT

Further genes annotated to more specific terms (35):
A0A5F8AN00, ABCD1, ABCD2, ABCD3, ABHD10, ABHD12, ABHD13, ABHD17A, ABHD17B, ACAA2, ACOT13, ACOT8, ACOT9, ACSBG2, CLN5, CLYBL, CPT1C, DESI1, DESI2, ESD, F7GAY0, FASN, HADHA, HAGH, HAGHL,
HIBCH, LOC697753, LYPLA1, LYPLA2, LYPLAL1, MBLAC2, OLAH, PLA2G6, PPT1, THEM4
